hypomyelinating leukodystrophy 13
Caenorhabditis elegans, Alliance of Genome Resources disease annotations

A hypomyelinating leukodystrophy characterized by autosomal recessive inheritance of infantile onset of delayed psychomotor development, axial hypotonia, and spasticity associated with delayed myelination and periventricular white matter abnormalities that has material basis in homozygous mutation in the C11ORF73 gene on chromosome 11q14.

Identifier: DOID:0060795
Synonyms: HIKESHI-RELATED CONDITION; HLD13
Parent terms: is a autosomal recessive disease; is a hypomyelinating leukodystrophy
Evidence codes: IEA electronic annotation

Associated genes (1):
- F42A6.6 (Hikeshi-like N-terminal domain-containing protein;Hikeshi-like domain-containing protein): implicated via orthology, IEA based on HIKESHI (Hsa)
